# PYGB

Organism: Homo sapiens
Source: miEAA, NPInter mature

microRNAs (18):
hsa-miR-516a-3p, hsa-miR-195-3p, hsa-miR-744-3p, hsa-miR-516b-3p, hsa-miR-16-1-3p, hsa-miR-21-3p, hsa-miR-501-3p, hsa-miR-3151-5p, hsa-miR-548p, hsa-miR-548t-5p, hsa-miR-30a-3p, hsa-miR-17-3p, hsa-miR-922, hsa-miR-30d-3p, hsa-miR-502-3p, hsa-miR-4277, hsa-miR-30e-3p, hsa-miR-1244
